Organism: Mus musculus
Source: miEAA, miRPathDB GO Biological process mature

microRNAs (12):
- mmu-miR-135a-5p
- mmu-miR-135b-5p
- mmu-miR-211-5p
- mmu-miR-23a-3p
- mmu-miR-23b-3p
- mmu-miR-34c-5p
- mmu-miR-449a-5p
- mmu-miR-449b
- mmu-miR-449c-5p
- mmu-miR-511-5p
- mmu-miR-532-5p
- mmu-miR-582-5p

microRNA set: muscle organ morphogenesis
